EME2
Homo sapiens, miEAA, NPInter mature

microRNAs (74):
hsa-miR-103a-2-5p, hsa-miR-10a-3p, hsa-miR-10b-3p, hsa-miR-134-5p, hsa-miR-136-3p, hsa-miR-147b-3p, hsa-miR-15b-5p, hsa-miR-16-1-3p, hsa-miR-185-3p, hsa-miR-192-3p, hsa-miR-195-3p, hsa-miR-196b-3p, hsa-miR-199a-5p, hsa-miR-199b-5p, hsa-miR-205-5p, hsa-miR-214-5p, hsa-miR-215-5p, hsa-miR-216a-3p, hsa-miR-217-5p, hsa-miR-219a-5p, hsa-miR-22-3p, hsa-miR-221-3p, hsa-miR-25-3p, hsa-miR-28-3p, hsa-miR-296-3p,
hsa-miR-299-3p, hsa-miR-3064-3p, hsa-miR-3184-3p, hsa-miR-320b, hsa-miR-320c, hsa-miR-320d, hsa-miR-324-3p, hsa-miR-326, hsa-miR-330-3p, hsa-miR-331-3p, hsa-miR-338-3p, hsa-miR-339-5p, hsa-miR-342-3p, hsa-miR-346, hsa-miR-34a-3p, hsa-miR-34c-5p, hsa-miR-3529-5p, hsa-miR-370-3p, hsa-miR-372-3p, hsa-miR-379-3p, hsa-miR-384, hsa-miR-409-5p, hsa-miR-423-5p, hsa-miR-424-5p, hsa-miR-4306,
hsa-miR-4429, hsa-miR-4458, hsa-miR-449a, hsa-miR-449b-3p, hsa-miR-4644, hsa-miR-486-3p, hsa-miR-488-3p, hsa-miR-491-3p, hsa-miR-493-5p, hsa-miR-497-3p, hsa-miR-503-3p, hsa-miR-520a-5p, hsa-miR-532-3p, hsa-miR-542-3p, hsa-miR-615-3p, hsa-miR-6504-3p, hsa-miR-665, hsa-miR-670-5p, hsa-miR-6893-3p, hsa-miR-7-2-3p, hsa-miR-708-3p, hsa-miR-744-3p, hsa-miR-760, hsa-miR-874-3p
